negative regulation of type B pancreatic cell development
Homo sapiens, Gene Ontology annotations

Any process that stops, prevents, or reduces the frequency, rate or extent of pancreatic B cell development.

Identifier: GO:2000077
Synonyms: negative regulation of pancreatic B cell development; negative regulation of pancreatic beta cell development
Parent terms: is a negative regulation of cell development; is a negative regulation of multicellular organismal process; is a regulation of type B pancreatic cell development
Regulates: negatively regulates type B pancreatic cell development
Aspect: biological process
Evidence codes: IEA electronic annotation; TAS traceable author statement

Genes annotated directly (2):
- GSK3A (glycogen synthase kinase 3 alpha): involved in, TAS PMID:19366350; IEA
- GSK3B (glycogen synthase kinase 3 beta): involved in, TAS PMID:19366350; IEA
